Organism: Homo sapiens
Source: Probes & Drugs

Targets (16):
- CAWG_05553: cellular pActivity 5.84
- DYRK1A (dual specificity tyrosine phosphorylation regulated kinase 1A): biochemical pActivity 5.54
- FFP: biochemical pActivity 4.8
- KDM4E (lysine demethylase 4E): biochemical pActivity 5.05
- KIT (KIT proto-oncogene, receptor tyrosine kinase): biochemical pActivity 6.22; cellular pActivity 6.52
- KMT2A (lysine methyltransferase 2A): biochemical pActivity 4.1
- MAPT (microtubule associated protein tau): biochemical pActivity 5.3
- MEN1 (menin 1): biochemical pActivity 4.1
- NPSR1 (neuropeptide S receptor 1): biochemical pActivity 5.0
- NR3C1 (nuclear receptor subfamily 3 group C member 1): cellular pActivity 4.05
- PKM (pyruvate kinase M1/2): biochemical pActivity 4.45
- POLB (DNA polymerase beta): biochemical pActivity 5.9
- RECQL (RecQ like helicase): biochemical pActivity 4.65
- RORC (RAR related orphan receptor C): biochemical pActivity 5.42
- SKA: biochemical pActivity 5.73
- TLR3 (toll like receptor 3): cellular pActivity 6.96

Compound: PD011431
